# ZNF618 (zinc finger protein 618)

Organism: Homo sapiens
Source: ChEA3 tissue library, prostate
Content: genes co-expressed with the factor in samples of this tissue

Co-expressed genes (300):
BAZ2A GTF2I ZNF318 SMARCC2 ANKRD52 GRIN2D MEGF8 EHMT1 CUX1 PRRC2B TNRC18 ABL1 TRRAP CIC KMT2B SEC16A RASA4 PBLD RAPGEF1 FOXK1 ZMYM3 SIPA1L3 SETD1B RABL6 AC010091.1
MSI1 GIGYF1 EP400 VAV2 MAML1 MAP4 DMWD POLE MTCL2 SYMPK AKAP9 FAM222B TSC1 PRR12 PON1 CICP14 PROB1 DOT1L KIF16B BAHCC1 MAML3 CGB2 MVB12B MLLT6 ASXL1
AKT2 PRSS41 MAU2 ZC3H4 DDX43P3 CLRN3 TUBGCP6 ADCY6 ARHGAP33 SAMD4B NCOR2 CASTOR3P ADD1 IQSEC2 PHF2 UBXN7 BCORL1 RBM33 ZC3H18 CIZ1 RP3-422G23.4 SMC1B PPP1R9A REPS1 HIP1
SNRNP70 CABIN1 ZMIZ2 DDX39B GRM8 CCND1 CYTH2 CDK13 CBX5 BICRA SLITRK6 DENND1A MUM1 CA11 BCAM MCCC2 DIDO1 SON WDR27 PHF21B TMT1B PXMP4 MZF1 HCFC1 NSD2
GABRB1 SEMA6A IPO9 MECP2 RNF44 EVC UNC13B ARHGAP35 NSUN5P1 EZHIP PTPRS DIP2A GRIN1 ZNF276 RREB1 BRD3 WWP2 ZC3H7B VIL1 ARPIN ZKSCAN1 KMT2D SH2B1 BRPF3 TNRC6B
DNMT3A PEG10 LIG1 LENG8 RP11-188C12.2 HTT WNK2 PPP1R26 BAIAP2L2 IRF2BP1 NFIB ATXN2 SH3RF1 TET3 HIPK2 TRIM56 SRCAP TM4SF5 SGSH ARID1B SUGP2 BRD1 LRRC37A4P SCRIB CDK5RAP2
ARFGEF3 STX16 SDK1 PLCXD1 PRRC2A KIAA1671 SUSD2 CYP2D6 UBE3B MCM3AP ZNF862 RAP1GAP2 ZDHHC8 FEM1AP2 DOCK6 CILP2 GUCY1A2 SCAF8 RALGPS1 KIF12 MAP3K12 HERC2 RP11-402P6.15 ACIN1 SSX9P
TFDP2 KLHDC4 PNPLA7 STAG3L1 ZNF609 SPDYE16 SGSM2 ZZEF1 SIK2 SPPL3 DNAH1 PCDHGB2 ZNF789 ARHGEF37 SSX2 ABI2 NEK6 RTEL1-TNFRSF6B ALDH5A1 RP11-407N17.3 HSPB6 OBSCN CTB-60B18.6 UTRN ASB9
LUC7L2 SREBF2 CCDC142 BBS5 ENOSF1 PLEKHG2 OR1Q1 PACS1 MTSS2 FYCO1 DNM1 FBRSL1 ILF3 SRRM2 CGN BRD4 STAG3L3 CDK10 SLC16A8 RP11-5A19.5 PI4KAP2 DBNL DHTKD1 MAPKAPK5 PPP6R2
FAM193A AGPAT3 C2CD5 HECTD4 TRPV1 AC104073.1 CCDC97 GUCY2D PIEZO1 PROSER3 TP53BP1 POLR2J3 HSPD1P18 PEX26 PPP1R37 ZNF462 YBX2 MED22 SEPTIN9 RAB11FIP3 NKX2-5 MUC13 RAD50 PCDHA2 ZNF875
C5 FAM111B ABR SEMA4D ZNF512B FBXW2 ADNP EIF2AK2 ANKS6 RP11-848G14.5 SSX3 HGF TLN1 EXD3 TCF15 USF3 AJM1 AFDN KDM4B GFY HNRNPUL1 LONRF2 RPRD2 MLXIP CHD6
RP11-124L9.2 ZNF729 ERG RP11-192H23.4 ZNF740 PI4KA FOXP4 IRS2 RIBC2 BICRAL BACE1 RP11-974F13.5 ZNF507 NUMBL MAVS INVS POM121L6P STAG3 PRR34 POU6F1 ANKRD11 GTPBP1 TGOLN2 ZCCHC14 PCNT
